# GRK6 (G protein-coupled receptor kinase 6)

Organism: Homo sapiens
Source: KEA3, The Kinase Library library
Content: substrates predicted from peptide-array kinase motifs

Predicted substrates (667):
IRX2 MBP LRBA MFAP1 POLR3C GTPBP4 BAZ1A SETD2 MDN1 NRBP2 SP100 HNRNPH2 XRN1 TULP4 PDAP1 RETREG2 TMEM51 ANKHD1 HERC2 MED24 GSE1 BRD2 MYBL2 STK4 PPP1R1B
CTDP1 NOL8 MICAL1 NDE1 FIP1L1 SLC12A4 NFATC2IP EVI5 TNFAIP8 HDAC1 SLC6A15 PHC2 SBF2 FNIP1 ATG4C ACBD5 DDX54 ACTR6 PLEKHG1 CPSF1 CTAGE4 TBC1D30 BSN KIF13A GPN1
UBR4 PHIP LMNB1 IPO8 MAST3 ZNF609 LIG1 CTNND1 ANKS3 ZCRB1 CERS4 MRE11 ACSL4 PHACTR4 NPM1 TPH1 SNX1 BRF1 SLC4A2 WNK2 ZC3H18 FTO ATM PTPRN2 RRP8
BOD1L1 CCDC97 RPL22L1 PCM1 SEPTIN1 SUPT5H DKC1 CERS6 STIL RAPGEF6 MCM3 HTATSF1 STX17 RSPH1 SRPRA DNAJA2 SSRP1 RBBP5 IP6K2 CAMSAP2 CTAGE15 EIF2B5 SIRT1 MGRN1 DEK
CLMN MIA3 FBLN2 STK3 DIABLO MLPH SCNM1 TFPI RBPJ ZNF638 TG ALMS1 TOR1AIP1 JMY ATP10A HS1BP3 NPM3 CPSF3 SEC63 ULK3 IRS4 PLEC TJP2 MB PHF14
PSME3 FERMT2 ATN1 ARHGAP44 VPS13A CEP89 UBE2O BMP2K DNAJC1 ICE1 SMCHD1 SPECC1L WDTC1 ARFGEF3 DNAJB2 MAST2 RSF1 DDX10 SF3A1 SEPTIN4 YWHAE REPS1 SCAF11 THOC5 NBAS
MTCL1 GPATCH4 MAGED4 ARRB1 MIS18BP1 VAMP8 SQSTM1 PUS7 SRPK1 PALLD STIMATE-MUSTN1 PTDSS1 CDC34 ACACA AATF DCAF11 BRPF1 KDM1A PEX14 USP14 DENND4C ODF2 MDC1 RBM25 ERCC5
MIA2 SACK1B ZNF24 FLNB RNF113A YWHAZ HP1BP3 TMX4 SKI ATL1 HDLBP HSPH1 MLXIP RBM5 TRPC3 TINF2 TMX1 USP20 G3BP2 EFTUD2 TPM4 PPP1R12B HES6 CDC42EP1 SPAG1
RPRD2 PIEZO2 ERBIN LYAR PHTF1 XPC USP33 MDM2 GNAI3 GEMIN8 DAB2IP NEMF PATJ WBP11 SKA1 HDAC5 IWS1 ANTXR1 SUPT16H RCOR1 DES CREB1 TGIF1 DYNC1I1 UVSSA
ESF1 CERS2 MIER2 PAF1 DDX3Y NEK1 MCRS1 BCL2L13 ZEB1 EPS8 CERS5 TP53BP1 HRC EPC2 RASEF U2SURP SLBP BZW2 PHF8 MED14 GAK NOP2 MCM6 PDZD8 RSRC2
NUCLEOLIN RIOK3 MRTO4 RMDN3 RANBP2 PPFIBP2 USP13 RTN2 GCFC2 RET TDRD3 SLU7 CENPC DIXDC1 WDR43 FANCD2 SMARCA5 BZW1 BCL6 CLGN VPS13C PACS1 SCRIB MAST4 VEZT
FAM13A MYBL1 LIN9 KCNQ1 EMD MYH10 NPHP1 ZNF579 ANKMY2 PRCC PBXIP1 TEX2 XRN2 CTAGE8 TCEAL2 UTP6 E2F1 MIER3 SENP6 EIF1AD YTHDC2 GOLGA4 FANCM AP3D1 KCNMB4
RNF168 WASHC2A ATRX POLR2M LMTK2 RERE SLC39A7 ZMYM2 SAAL1 THRAP3 AAGAB BRD1 PELP1 EAPP CTNNA1 RFX3 LTV1 BRMS1 CTAGE6 FAM177A1 TTBK2 CDC25B STIM1 PKD2 ACACB
CBX5 ATXN2 ARID4B RILP SNX4 SENP3 ZNF367 EIPR1 FNBP4 SYDE1 MGA FAN1 TFIP11 IRAG1 KRI1 DDX3X MTRES1 WDR75 RFC1 ATG2B COPB1 CCNF HDAC2 PIK3R1 USP16
SIGIRR RRP12 PLEKHG3 TIAM1 ELAVL1 ESCO1 USP47 VBP1 PARG ANK3 CCDC8 ZC3H8 UTP14A GCOM1 CTDSPL2 NOTCH1 MON1A MAGED4B GPATCH11 CDK2 CLPX GPALPP1 RBM10 USP34 AHCTF1
ECM2 UBN1 BRCA1 TMEM45A PRPF38A GLUD1 RELA RNF213 SART1 PPP1R12A NACA CIT APC MYO18A WWOX RBBP6 UTRN CFAP418 TWIST1 CEP131 EIF4G2 RIC8A MYSM1 OXR1 PBRM1
CA9 FRMD3 EIF3C YAP1 CD2BP2 CHD4 HNRNPH1 BRD3 CHEK2 NAV1 PAM NACA2 NAP1L4 EPB41L2 SYNE1 CCDC191 FURIN CEP120 CDC5L SND1 MED1 PAXBP1 ARID4A IRX5 OTUD4
BICD2 ZBTB7A CDK1 OVOL2 TJP3 SARNP DSP CHD8 PHC3 SRRM1 MLLT3 AKAP13 SUDS3 MICAL3 RCAN3 ZHX1 JRKL DNAJC21 FRS2 EIF3CL C2CD3 SF3B2 ZRANB2 RETREG3 SMARCAD1
RCSD1 AKAP9 NOTCH2 PDCL WASHC2C NSD1 NOP58 LRIG3 CLNS1A DCLRE1C EPB41L1 CCDC138 RANBP3 TTF1 TRIP12 EME1 ERICH4 HIRIP3 SF3A3 CFAP410 ADNP PEX5L TMEM200A EIF2S2 SLAIN2
FARP2 POGZ INO80 CEBPZ NOP14 SFR1 WAPL SETD1B STIMATE CWC27 TPH2 SDAD1 STRN4 SLC9A5 LEMD3 FYB1 USP37 MPHOSPH10 LAT2 CAMSAP3 SASH1 FARP1 PRDM4 BOP1 CHD7
CTAGE9 PCMTD1 PRKAR1A NAA30 DNAJC2 RBM33 FAM161A CIC MYBBP1A POLR3GL ZNF652 MYLK SUB1 SUPT6H FAM169A GNL2 CEP68 TCEAL3 CHD9 JAG1 YJU2 CHD3 MAP3K4 REEP4 IL1A
TMPO NEXN CALD1 PCYT1A PRPF3 RABL6 LCP2 SLF2 MIER1 IFI6 GNG12 SDK1 VTN PI4KA TOPBP1 UTP18 NXF1 IGF2R BEGAIN TELO2 PCNP SOX10 ACIN1 RTF1 CRAMP1
ZNF513 MRTFA BICDL2 EPC1 ZNF608 MRPL1 TCOF1 BAZ2B EBAG9 DDX46 SFSWAP NOM1 USP32 VAMP4 PRKAA1 CDS2 MARCHF7 DNTTIP2 SMG1 DCAF8 RALGAPA2 TOPORS OSBPL10 MSH6 POLR1A
RNF169 NOLC1 SUZ12 INPPL1 ORC2 HAUS7 WASF2 PEX19 DCLK1 RIC8B RREB1 MLLT1 PYGB CDCA7L PHLDB2 SMARCA4 VRK3 CDKN3 TGS1 DENND4A TNRC18 TRERF1 ZC3H4 SFN KIZ
DDX21 DDX27 MED4 TSC2 PDZD2 TYSND1 NGDN BRD4 SHOX ATG4B MYCBP2 MYCN PRKAR2A TJP1 DNAJC17 DYNC1LI2 EXOSC9 CHRAC1 RPAP3 TRADD GSX2 SFPQ NIPBL EEIG2 L1CAM
TCEAL5 CLSPN NES PCGF6 CCAR1 SNAPC4 TAF4 RRN3 BRWD1 ITK QSER1 NOB1 IFNGR1 KIF14 LYSMD1 ABCA2 KDM2B PDS5B TTN UBR5 PYGM DBN1 BIVM-ERCC5 NASP SEPTIN5
GTF2A1 LMTK1 RIN2 TBC1D2B ZNF276 LEO1 SMARCA2 ELL2 GPRASP2 AIF1 FLCN ZNHIT3 KDR NOC2L SPIRE1 KMT2B HEXIM2
